Organism: Homo sapiens
Source: Human Reference Atlas ASCT+B tables
Organ: allen brain
References: Bakken, Trygve E et al. 2021. “Comparative Cellular Analysis of Motor Cortex in Human, Marmoset and Mouse.” Nature 598 (7879): 111–19. https://doi.org/10.1038/s41586-021-03465-8.; https://doi.org/10.1038/s41586-021-03465-8

Gene markers (2):
- NPNT (nephronectin)
- COL15A1 (collagen type XV alpha 1 chain)

Cell type: Inh L1-6 PVALB COL15A1 (Chandelier), allen brain
Located in: Primary motor cortex
